Gene set: TG(20:4(5Z,8Z,11Z,14Z)/20:3n6/20:4(8Z,11Z,14Z,17Z))
Species: Homo sapiens
Database: Harmonizome dataset HMDB Metabolites of Enzymes
Link: http://www.hmdb.ca/metabolites/HMDB54216
Set type: metabolite
Association: protein-metabolite associations by manual literature curation
Measurement: association by literature curation

Genes (34):
CES1 PLB1 PNLIP MTTP DGAT1 APOA5 DGAT2 PNPLA4 PNLIPRP1 APOA1 CETP LIPF PNPLA3 MOGAT3 APOE MOGAT2 LIPG SLC27A1 CEL MGLL LIPE CD36 MOGAT1 CPT1B P4HB
LIPC PNLIPRP2 APOC3 LPL APOB CPT2 LIPA APOA4 CPT1A
